Organism: Danio rerio
Source: ZFIN single-gene phenotypes, by affected structure or process
Aspect: biological process

Genes whose perturbation gives this phenotype (1):
- pcf11 (PCF11 cleavage and polyadenylation factor subunit): (disrupted) pcf11<vbc9/vbc9> ZDB-PUB-190302-2; (disrupted) pcf11<vbc8/vbc8> ZDB-PUB-190302-2

Phenotype: regulation of termination of RNA polymerase II transcription
Any process that modulates the frequency, rate or extent of termination of RNA polymerase II transcription.
Identifier: GO:1904594
Synonyms: regulation of RNA 3'-end formation by RNA polymerase II; regulation of RNA polymerase II transcription termination; regulation of transcription termination from Pol II promoter; regulation of transcription termination from RNA polymerase II promoter
Parent terms: is a regulation of termination of DNA-templated transcription
Regulates: regulates termination of RNA polymerase II transcription
